TG(20:3n6/20:5(5Z,8Z,11Z,14Z,17Z)/22:2(13Z,16Z))
Homo sapiens, Harmonizome dataset HMDB Metabolites of Enzymes

Link: http://www.hmdb.ca/metabolites/HMDB53967
Set type: metabolite
Association: protein-metabolite associations by manual literature curation
Measurement: association by literature curation

Genes (34):
PNLIPRP2 LIPC PNPLA3 CES1 P4HB SLC27A1 LPL CD36 CPT2 MOGAT1 APOA1 DGAT1 MOGAT3 CPT1B PLB1 CPT1A LIPE APOA5 LIPG PNLIPRP1 APOA4 APOB CETP PNPLA4 APOE
CEL PNLIP MGLL MOGAT2 LIPF LIPA APOC3 DGAT2 MTTP
